Organism: Homo sapiens
Source: Human Phenotype Ontology gene annotations

Genes with this phenotype in their diseases (2):
- FDXR (ferredoxin reductase): multiple mitochondrial dysfunctions syndrome 9B (OMIM:620887, 2/2)
- NMNAT1 (nicotinamide nucleotide adenylyltransferase 1): Leber congenital amaurosis 9 (OMIM:608553, 1/11)

Further genes annotated to more specific terms (6):
HMX1 GDF6 ATOH7 BBS2 EPG5 CFAP20

Phenotype: Ultra-low vision
Best corrected visual acuity worse than 1.90 logMAR (roughly 20/1590).
Identifier: HP:0032123
Parent terms: is a Reduced visual acuity
Child terms with annotated genes: Ultra-low vision with retained motion projection (1); Ultra-low vision with retained light projection (1); Ultra-low vision with retained light perception (5); Ultra-low vision with no light perception (1)
